Organism: Homo sapiens
Source: Enrichr library Orphanet Augmented 2021
Set type: genes associated with a disease
Resource: http://www.orphadata.org/

Genes (114):
AC005077, ANP32B, ARF3, ARHGDIA, ATF7, ATN1, ATP6V0C, ATXN2L, BANF1, BICRA, BRD4, C22orf46P, CALM3, CAMTA2, CCNK, CHERP, CIZ1, CPSF7, CS, CTDNEP1, CYB5R3, DLGAP4, DVL3, DYNLL2, EIF1,
EIF4EBP2, EIF5B, ENTREP3, FAM222B, FBRSL1, FOXP4, FUS, GNB1, HNRNPA3, HNRNPD, HNRNPH3, HNRNPUL1, HNRNPUL2, IKZF4, MBD6, MED29, MLF2, MLXIP, MRFAP1, MT-CO1, MT-CO2, MT-CO3, MT-ND1, MT-ND4, MT-ND5,
MT-ND6, MT-TF, MT-TH, MT-TL1, MT-TQ, MT-TS1, MT-TS2, MT-TW, MTATP6P1, MTCO1P12, MTCO2P12, MTCO3P12, MTND1P23, MTND2P28, MTND4P12, MTND5P11, MTND6P4, NAA60, NCOA6, PABPN1, PCBP1, PCBP2, PLBD2, POM121, POM121C,
PPDPF, PPP1R11, PRAF2, PRKACA, PTPN23, RAB11B, RAB5B, RAB7A, RNF208, RNF44, RNPS1, RPL28, RPS16, SAMD4B, SCAMP4, SF1, SLC25A23, SMG7, SP2, SRP68, SRRM2, SSBP3, STX16, TAF15, TARDBP,
TMEM198B, TP53INP2, TPP1, TXN2, UBE2V1, UBQLN4, VAMP2, WIPF2, YJEFN3, ZBED3, ZMIZ2, ZNF444, ZNF580, ZSWIM9

Gene set: MELAS ORPHA:550
